Set: arsenic acid
Species: Homo sapiens
Database: Harmonizome dataset CTD Gene-Chemical Interactions
Description: An arsenic oxoacid comprising one oxo group and three hydroxy groups attached to a central arsenic atom. (Chemical Entities of Biological Interest Ontology, CHEBI_18231)
Link: http://ctdbase.org/detail.go?type=chem&acc=C025657
Set type: chemical
Association: gene-chemical associations by manual literature curation
Measurement: association by literature curation

Genes (25):
ABCC1 AIFM1 ALAD AS3MT CASP12 CAT EGFR ELK1 GPX1 GPX4 GRB2 GSTO1 HMOX1 MAP2K1 MAP2K2 MAPK1 MAPK3 NFE2L2 OTC PAPSS1 PNP SHC1 SLCO1B1 TNF TXNRD1
